Relations of Homo sapiens MARCHF6 in MSigDB transcription factor motif sets, through Pathway Commons

MARCHF6 has its expression controlled by ATF2; ATF4; CREB1; E4F1; FOXC1; GTF3A; ITGAL; JUN; LEF1; MAZ; SP1.